Abnormal Vascular Branching Morphogenesis MP:0003227
Mus musculus, Enrichr library MGI Mammalian Phenotype Level 4 2024

Set type: genes associated with a phenotype
Resource: http://www.informatics.jax.org/

Genes (27):
Adgra2, Aph1a, Arap3, Baiap2, Bcas3, C1galt1, Ccm2, Dll4, Ephx2, Fkbpl, Gipc1, Hacd2, Meis1, Myh9, Myo10, Nos3, Ptpn12, Ptprj, Runx1, S1pr1, Sema5a, Tek, Tie1, Timp3, Vegfa,
Wnk1, Zmiz1
